# MP:0003992 increased mortality induced by ionizing radiation

Organism: Mus musculus
Source: Enrichr library MGI Mammalian Phenotype 2017
Set type: genes associated with a phenotype

Genes (13):
Parp1, Kitl, Brca2, Jam2, Mdc1, Prkdc, Bid, Ptch1, Mdm4, Nos2, Mdm2, Rassf1, Trp53
